Organism: Schizosaccharomyces pombe
Source: PomBase single-locus phenotype annotations

Genes whose perturbation gives this phenotype (2):
- idh1 (isocitrate dehydrogenase (NAD(+)) Idh1): glu3- (unknown, Not assayed or wild type, cell growth assay) PMID:7903653
- idh2 (isocitrate dehydrogenase (NAD(+)) Idh2): glu2- (unknown, Not assayed or wild type, cell growth assay) PMID:7903653

Phenotype: abolished cell population growth on leucine nitrogen source
A vegetative cell population growth phenotype in which a cell population does not grow in a medium containing leucine as the nitrogen source.
Identifier: FYPO:0008023
Synonyms: abolished vegetative cell population growth on leucine nitrogen source; cell population growth on leucine nitrogen source abolished
Parent terms: is a abolished vegetative cell population growth
